GO term: cellular response to vitamin A
Species: Rattus norvegicus
Database: Gene Ontology annotations
Description: Any process that results in a change in state or activity of a cell (in terms of movement, secretion, enzyme production, gene expression, etc.) as a result of a vitamin A stimulus.
Identifier: GO:0071299
Parent terms: is a response to vitamin A; is a cellular response to vitamin; is a cellular response to lipid
Aspect: biological process
Evidence codes: IEP expression pattern

Genes annotated directly (1):
- Ltc4s (leukotriene C4 synthase): involved in, IEP PMID:12767051
